Organism: Homo sapiens
Source: TISSUES (Jensen lab), knowledge channel; confidence from 1 to 5
Aspect: BrendaTissueOBO

Genes annotated directly (1):
- OPCML (opioid binding protein/cell adhesion molecule like): confidence 4, UniProtKB-RC

Term: occipital lobe
This lobe is located at the back of the head and is involved in vision and reading.
Identifier: BTO:0000293
Parent terms: part of cerebral lobe
